microRNA set: acetylcholine receptor signaling pathway (GO:0095500)
Species: Mus musculus
Database: miEAA, GO Annotations indirect mature

microRNAs (84):
mmu-miR-10a-5p, mmu-miR-10b-5p, mmu-miR-1187, mmu-miR-122-5p, mmu-miR-128-3p, mmu-miR-130a-3p, mmu-miR-130b-3p, mmu-miR-132-3p, mmu-miR-139-5p, mmu-miR-140-5p, mmu-miR-148a-3p, mmu-miR-148b-3p, mmu-miR-149-5p, mmu-miR-152-3p, mmu-miR-1927, mmu-miR-194-5p, mmu-miR-1953, mmu-miR-1958, mmu-miR-1960, mmu-miR-19a-3p, mmu-miR-19b-3p, mmu-miR-201-5p, mmu-miR-24-3p, mmu-miR-27a-5p, mmu-miR-298-5p,
mmu-miR-301a-3p, mmu-miR-301b-3p, mmu-miR-3057-3p, mmu-miR-3076-5p, mmu-miR-3082-5p, mmu-miR-3089-5p, mmu-miR-3090-3p, mmu-miR-3100-5p, mmu-miR-3102-5p, mmu-miR-3106-5p, mmu-miR-324-3p, mmu-miR-326-5p, mmu-miR-329-3p, mmu-miR-338-3p, mmu-miR-342-3p, mmu-miR-346-3p, mmu-miR-3473c, mmu-miR-3475-3p, mmu-miR-362-3p, mmu-miR-384-3p, mmu-miR-3961, mmu-miR-411-5p, mmu-miR-425-5p, mmu-miR-450b-3p, mmu-miR-466a-5p,
mmu-miR-466d-5p, mmu-miR-466e-5p, mmu-miR-466f-3p, mmu-miR-466h-5p, mmu-miR-466i-3p, mmu-miR-466i-5p, mmu-miR-466j, mmu-miR-466k, mmu-miR-466l-5p, mmu-miR-466m-5p, mmu-miR-466n-5p, mmu-miR-466p-5p, mmu-miR-466q, mmu-miR-467f, mmu-miR-486a-3p, mmu-miR-486b-3p, mmu-miR-493-3p, mmu-miR-511-5p, mmu-miR-5113, mmu-miR-5114, mmu-miR-5133, mmu-miR-532-5p, mmu-miR-541-5p, mmu-miR-546, mmu-miR-5627-3p,
mmu-miR-669c-3p, mmu-miR-669m-5p, mmu-miR-672-3p, mmu-miR-6953-5p, mmu-miR-6954-5p, mmu-miR-6996-5p, mmu-miR-7b-5p, mmu-miR-876-3p, mmu-miR-880-5p
